Lichen Planus, Oral
Homo sapiens, Harmonizome dataset HuGE Navigator Gene-Phenotype Associations

Set type: phenotype
Association: gene-phenotype associations by automated GWAS curation
Measurement: genetic association by text-mining

Genes (32):
FCGR3B, IL1B, MBL2, IL1RN, CYP2C9, SLC6A4, MMP1, IL4, TGFB1, FCAR, DNMT3B, IL2, IL1A, TNFRSF1B, TNF, TLR2, TLR3, PTGS2, FCGR2B, IL18, HLA-DRA, CIITA, CYP2C19, TLR4, IFNG,
FCGR2A, CXCL8, TP53, CYP2D6, IL6, CD14, IL10
